positive regulation of mucus secretion (GO:0070257)
Rattus norvegicus, miEAA, GO Annotations indirect mature

microRNAs (1):
rno-miR-133a-3p
